# vitamin A biosynthetic process (GO:0035238)

Organism: Drosophila melanogaster
Source: FlyEnrichr library GO Biological Process GeneRIF Predicted zscore
Set type: genes predicted for the term from their co-expression with genes already linked to it

Genes (103):
- ACC (Acetyl-CoA carboxylase)
- Ace (Acetylcholine esterase)
- Acsl (Acyl-CoA synthetase long-chain)
- Actbeta (Activin-beta)
- Adh (Alcohol dehydrogenase)
- Aldh (Aldehyde dehydrogenase)
- Amph (Amphiphysin)
- anchor (anchor)
- Aplip1 (APPL-interacting protein 1)
- Arr2 (Arrestin 2)
- bdl (borderless)
- betaTub97EF (beta-Tubulin at 97EF)
- Cadps (Calcium-dependent secretion activator)
- CarT (Carcinine transporter)
- Cds (CDP-diacylglycerol synthase)
- chp (chaoptin)
- comt (comatose)
- Cow (Carrier of Wingless)
- cpx (complexin)
- crc (cryptocephal)
- cry (cryptochrome)
- Culd (CUB and LDLa domain)
- speck (speck)
- Desat1 (Desaturase 1)
- Dfd (Deformed)
- Dif (Dorsal-related immunity factor)
- dsb (debris buster)
- e (ebony)
- eas (easily shocked)
- Eno (Enolase)
- eys (eyes shut)
- Fbxl4 (F box and leucine-rich-repeat gene 4)
- futsch (futsch)
- Galphaq (G protein alpha subunit q)
- Ggamma1 (G protein gamma subunit 1)
- Gk1 (Glycerol kinase 1)
- Gpdh1 (Glycerol-3-phosphate dehydrogenase 1)
- HDAC6 (Histone deacetylase 6)
- Hs3st-A (Heparan sulfate 3-O sulfotransferase-A)
- Idgf4 (Imaginal disc growth factor 4)
- Idh (Isocitrate dehydrogenase)
- inaD (inactivation no afterpotential D)
- Iris (iris)
- Irk2 (Inwardly rectifying potassium channel 2)
- List (Lithium-inducible SLC6 transporter)
- loqs (loquacious)
- Loxl2 (Lysyl oxidase-like 2)
- Lpin (Lipin)
- lqf (liquid facets)
- ltl (larval translucida)
- Mhcl (Myosin heavy chain-like)
- Mob2 (Mob2)
- mxt (mextli)
- Ncc69 (sodium chloride cotransporter 69)
- nec (necrotic)
- Nep3 (Neprilysin 3)
- Nep4 (Neprilysin 4)
- ninaB (neither inactivation nor afterpotential B)
- ninaC (neither inactivation nor afterpotential C)
- ninaE (neither inactivation nor afterpotential E)
- norpA (no receptor potential A)
- Nrx-1 (Neurexin 1)
- nSyb (neuronal Synaptobrevin)
- nwk (nervous wreck)
- Oda (Ornithine decarboxylase antizyme)
- Pcyt2 (Phosphocholine cytidylyltransferase 2)
- Pde6 (Phosphodiesterase 6)
- Pdfr (Pigment-dispersing factor receptor)
- Pdh (Photoreceptor dehydrogenase)
- per (period)
- PKD (Protein Kinase D)
- Pkn (Protein kinase N)
- Pph13 (PvuII-PstI homology 13)
- rdgB (retinal degeneration B)
- repo (reversed polarity)
- retinin (retinin)
- Rh5 (Rhodopsin 5)
- Rh6 (Rhodopsin 6)
- rtp (retinophilin)
- Shal (Shaker cognate l)
- shi (shibire)
- Sidpn (similar to Deadpan)
- Sik2 (Salt-inducible kinase 2)
- slgA (sluggish A)
- SPE (Spatzle-Processing Enzyme)
- stmA (stambha A)
- stops (slow termination of phototransduction)
- Syn (Synapsin)
- Synd (Syndapin)
- Syt1 (Synaptotagmin 1)
- Syt4 (Synaptotagmin 4)
- t (tan)
- tau (tau)
- tim (timeless)
- Treh (Trehalase)
- trp (transient receptor potential)
- trpl (transient receptor potential-like)
- tsl (torso-like)
- Tusp (tusp)
- unc-104 (uncoordinated-104)
- Usp8 (Ubiquitin specific protease 8)
- wat (waterproof)
- wit (wishful thinking)
